# N-acylphosphatidylethanolamine-specific phospholipase D activity

Organism: Dictyostelium discoideum
Source: Gene Ontology annotations
Aspect: molecular function
Evidence codes: IEA electronic annotation

Catalysis of the reaction: an N-acyl-1,2-diacyl-sn-glycero-3-phosphoethanolamine (NAPE) + H2O = an N-acylethanolamine (NAE) + a 1,2-diacyl-sn-glycero-3-phosphate + H+.

Genes annotated directly (2):
- DDB_G0271270 (beta-lactamase-like domain-containing protein): enables, IEA
- DDB_G0293392 (beta-lactamase-like domain-containing protein): enables, IEA

Identifier: GO:0070290
Synonyms: N-acyl-phosphatidylethanolamine-specific phospholipase D activity; NAPE-specific phospholipase D activity
Parent terms: is a D-type glycerophospholipase activity
